Organism: Mus musculus (genes given as human orthologs)
Source: Harmonizome dataset MPO Gene-Phenotype Associations
Set type: phenotype
Association: gene-phenotype associations from phenotyping studies of knockout mice
Measurement: association by various assays depending on phenotype

Genes (9):
CALCB CNR1 CREB1 CRHR1 DRD3 GRIA1 OPRM1 PRLHR RGS4

Set: abnormal behavioral withdrawal response
anomaly in the intensity, duration, or type of behaviors displayed after discontinuation of an addictive substance (Mammalian Phenotype Ontology, MP_0009774)
Link: http://www.informatics.jax.org/searches/Phat.cgi?id=MP:0009774
